rno-miR-6315
Rattus norvegicus, miRDB v6.0

Method: targets predicted by MirTarget, scored from 50 to 100; a score above 80 is most likely real

Predicted targets, score 80 to 90 (25):
- Acvr1 (activin A receptor type 1)
- Adcyap1r1 (ADCYAP receptor type I)
- Atrn (attractin)
- C8h11orf97 (similar to human chromosome 11 open reading frame 97)
- Chst6 (carbohydrate sulfotransferase 6)
- Col14a1 (collagen type XIV alpha 1 chain)
- Elovl4 (ELOVL fatty acid elongase 4)
- Fam168a (family with sequence similarity 168, member A)
- Fbxo33 (F-box protein 33)
- Fgd1 (FYVE, RhoGEF and PH domain containing 1)
- Inhba (inhibin subunit beta A)
- Inhbc (inhibin subunit beta C)
- Lemd2 (LEM domain nuclear envelope protein 2)
- Ntsr1 (neurotensin receptor 1)
- Pcdhb21 (protocadherin beta 21)
- Rcn2 (reticulocalbin 2)
- Sh3bp4 (SH3-domain binding protein 4)
- Slc25a45 (solute carrier family 25, member 45)
- Smad2 (SMAD family member 2)
- Syt12 (synaptotagmin 12)
- Tril (TLR4 interactor with leucine-rich repeats)
- Usp14 (ubiquitin specific peptidase 14)
- Ywhaq (tyrosine 3-monooxygenase/tryptophan 5-monooxygenase activation protein, theta)
- Zfp512b (zinc finger protein 512B)
- Zfp653 (zinc finger protein 653)

Predicted targets, score 90 to 100 (14):
- Ift70b (intraflagellar transport 70B)
- Ppp2r1b (protein phosphatase 2 scaffold subunit A beta)
- Garin5b (golgi associated RAB2 interactor family member 5B)
- Il1rl1 (interleukin 1 receptor-like 1)
- Gabpb1 (GA binding protein transcription factor subunit beta 1)
- Gabpb1l (GA binding protein transcription factor, beta subunit 1-like)
- Tmed5 (transmembrane p24 trafficking protein 5)
- Sar1a (secretion associated, Ras related GTPase 1A)
- Pomgnt1 (protein O-linked mannose N-acetylglucosaminyltransferase 1 (beta 1,2-))
- Thrb (thyroid hormone receptor beta)
- Pkn2 (protein kinase N2)
- Glod4 (glyoxalase domain containing 4)
- Galnt3 (polypeptide N-acetylgalactosaminyltransferase 3)
- Kif26b (kinesin family member 26B)
